Organism: Homo sapiens
Source: Probes & Drugs

Targets (16):
- CYP2D6 (cytochrome P450 family 2 subfamily D member 6 (gene/pseudogene)): biochemical pActivity 5.35
- CYP1A2 (cytochrome P450 family 1 subfamily A member 2): biochemical pActivity 4.4
- HIF1A (hypoxia inducible factor 1 subunit alpha): biochemical pActivity 5.6
- OPRM1 (opioid receptor mu 1): biochemical pActivity 5.81
- DRD4 (dopamine receptor D4): biochemical pActivity 5.69
- CYP2C9 (cytochrome P450 family 2 subfamily C member 9): biochemical pActivity 4.8
- OPRD1 (opioid receptor delta 1): biochemical pActivity 6.0
- TMEM97 (transmembrane protein 97): biochemical pActivity 7.43
- LEF: biochemical pActivity 4.5
- NFKB1 (nuclear factor kappa B subunit 1): biochemical pActivity 4.9
- OPRK1 (opioid receptor kappa 1): biochemical pActivity 9.23; cellular pActivity 7.98
- SLC6A3 (solute carrier family 6 member 3): biochemical pActivity 5.31
- CYP3A4 (cytochrome P450 family 3 subfamily A member 4): biochemical pActivity 4.95
- CHRM1 (cholinergic receptor muscarinic 1): biochemical pActivity 4.82
- SIGMAR1 (sigma receptor chaperone 1): biochemical pActivity 7.93
- CYP2C19 (cytochrome P450 family 2 subfamily C member 19): biochemical pActivity 5.2

Compound: BRL-52537
